head (part 4 of 4)
Danio rerio, Alliance of Genome Resources curated wild-type expression

Organism subdivision which is the part of the body which consists of the cranial and pharyngeal regions.

Identifier: ZFA:0001114
Parent terms: is a organism subdivision
Child terms with annotated genes: eye (4007); naris (4); oral region (272); barbel (37); cranium (1077); cranial vasculature (166); pharyngeal arch (1801); opercular cavity (1); maxillary barbel (7); cranial motor neuron (10); cephalic mesoderm (5)
Aspect: zebrafish anatomy
Further genes annotated only to more specific terms: 4115

Genes expressed here, continued:
- rhot1b: (Hatching:Long-pec, RNA in situ) PMID:26482085
- rictorb: (Larval:Day 4, RNA in situ) PMID:17222402; (Hatching:Long-pec, RNA in situ) PMID:17222402; 2 more
- rigi: (Pharyngula:Prim-5, RNA in situ) PMID:35589132; (Pharyngula:Prim-25, RNA in situ) PMID:35589132; 2 more
- ripk1l: (Larval:Protruding-mouth, RNA in situ) PMID:35981661; (Pharyngula:Prim-5, RNA in situ) PMID:35981661; 1 more
- rltgr: (Larval:Days 7-13, RNA in situ) PMID:29044184; (Larval:Days 14-20, RNA in situ) PMID:29044184; 1 more
- rmrp: (Segmentation:14-19 somites, RNA in situ) PMID:31237961; (Segmentation:5-9 somites, RNA in situ) PMID:31237961
- rnasel1: (Hatching:Long-pec, RNA in situ) PMID:18852033; (Segmentation:1-4 somites, RNA in situ) PMID:18852033
- rp2: (Segmentation:10-13 somites, RNA in situ) PMID:26134862
- rpa1: (Segmentation:26+ somites, RNA in situ) PMID:18811955
- rpe65a: (Larval:Day 5, RT-PCR) PMID:29176573
- rpl10 (ribosomal protein L10): (Hatching:Long-pec, RNA in situ) PMID:25316788
- rpl18: (Hatching:Long-pec, RNA in situ) PMID:32075953; (Larval:Protruding-mouth, RNA in situ) PMID:32075953
- rps9: (Hatching:Long-pec, RNA in situ) PMID:31619461
- rptor: (Hatching:Long-pec, RNA in situ) PMID:23972986; (Pharyngula:Prim-5, RNA in situ) PMID:23972986
- rpz: (Pharyngula:Prim-5, RNA in situ) PMID:19632218; (Hatching:Long-pec, RNA in situ) PMID:19632218; 3 more
- rrbp1a: (Larval:Days 7-13, RT-PCR) PMID:27069811; (Larval:Day 5, RT-PCR) PMID:27069811; 3 more
- rrp7a (ribosomal RNA processing 7 homolog A): (Hatching:Long-pec, RNA in situ) PMID:33199730
- rspo1: (Segmentation:14-19 somites, RNA in situ) PMID:28087636
- rtel1: (Pharyngula:Prim-25, RT-PCR) PMID:33476374
- runx1: (Pharyngula:Prim-5, RNA in situ) PMID:25119047; (Pharyngula:Prim-5, RNA in situ) PMID:16914492
- runx2a: (Larval:Day 4, RNA in situ) PMID:27233600
- runx2b: (Hatching:Long-pec, RNA in situ) PMID:15894389; (Larval:Protruding-mouth, RT-PCR) PMID:27069811; 5 more
- scfd1: (Pharyngula:Prim-5, RNA in situ) PMID:27851892; (Pharyngula:Prim-25, RNA in situ) PMID:27851892; 1 more
- scinla: (Larval:Protruding-mouth, RNA in situ) PMID:12629212; (Hatching:Long-pec, RNA in situ) PMID:12629212; 1 more
- scube2: (Gastrula:Bud, RNA in situ) PMID:15660164
- sec13: (Larval:Protruding-mouth, RNA in situ) PMID:22609279
- sec24c: (Larval:Protruding-mouth, RNA in situ) PMID:20442775; (Larval:Day 4, RNA in situ) PMID:20442775; 2 more
- sec61a1a: (Larval:Day 4, RT-PCR) PMID:27069811; (Larval:Days 7-13, RT-PCR) PMID:27069811; 5 more
- selenoh: (Larval:Protruding-mouth, RNA in situ) PMID:27588899
- selenon: (Pharyngula:Prim-5, RNA in situ) PMID:18713863
- selp: (Pharyngula:Prim-5, RNA in situ) PMID:21151460; (Pharyngula:Prim-15, RNA in situ) PMID:21151460; 3 more
- selplg: (Hatching:Long-pec, RNA in situ) PMID:21755364; (Pharyngula:Prim-5, RNA in situ) PMID:21755364
- sema3aa: (Segmentation:14-19 somites, RNA in situ) PMID:15882579
- sema3e: (Segmentation:26+ somites, RNA in situ) PMID:31464029
- sema3fa: (Segmentation:14-19 somites, RNA in situ) PMID:15882579
- sema3ga: (Segmentation:14-19 somites, RNA in situ) PMID:15882579
- sema3gb (sema domain, immunoglobulin domain (Ig), short basic domain, secreted, (semaphorin) 3Gb): (Segmentation:14-19 somites, RNA in situ) PMID:15882579
- sema4c: (Hatching:Long-pec, RNA in situ) PMID:36010604; (Larval:Protruding-mouth, RNA in situ) PMID:36010604; 2 more
- sema4d: (Segmentation:14-19 somites, RNA in situ) PMID:23466355
- setd5: (Hatching:Long-pec, RNA in situ) PMID:31515109; (Larval:Protruding-mouth, RNA in situ) PMID:31515109
- sf3b4: (Larval:Protruding-mouth, RNA in situ) PMID:32703943
- sfi1: (Pharyngula:Prim-25, RT-PCR) PMID:33476374
- sfrp1a: (Larval:Day 4, RT-PCR) PMID:27069811; (Larval:Protruding-mouth, RT-PCR) PMID:27069811; 3 more
- sfxn1 (sideroflexin 1): (Hatching:Long-pec, RNA in situ) PMID:33524530; (Larval:Day 4, RNA in situ) PMID:33524530; 4 more
- sgms2a (sphingomyelin synthase 2a): (Pharyngula:Prim-5, RNA in situ) PMID:41143154
- sgms2b: (Pharyngula:Prim-5, RNA in situ) PMID:41143154
- she: (Segmentation:20-25 somites, RNA in situ) PMID:19504456
- shha (sonic hedgehog signaling molecule a): (Larval:Day 5, RT-PCR) PMID:27069811; (Larval:Day 6, RT-PCR) PMID:27069811; 3 more
- shhb: (Larval:Day 5, RT-PCR) PMID:27069811; (Larval:Day 4, RT-PCR) PMID:27069811; 3 more
- shroom4: (Hatching:Long-pec, RNA in situ) PMID:36379543
- si:dkey-250m6.8: (Hatching:Long-pec, RNA in situ) PMID:22771579
- sigmar1 (sigma receptor chaperone 1): (Larval:Day 4, RNA in situ) PMID:30165106
- sinhcafl: (Pharyngula:Prim-5, RNA in situ) PMID:29483827; (Larval:Protruding-mouth, RNA in situ) PMID:29483827
- six1b: (Larval:Protruding-mouth, RT-PCR) PMID:39171526
- six2a: (Segmentation:10-13 somites, RNA in situ) PMID:37952044; (Segmentation:14-19 somites, RNA in situ) PMID:37952044
- six3a: (Segmentation:14-19 somites, RT-PCR) PMID:34162866
- ska1: (Pharyngula:Prim-25, RT-PCR) PMID:33476374
- slbp: (Larval:Protruding-mouth, RNA in situ) PMID:30695021
- slc14a2: (Larval:Day 4, RNA in situ) PMID:19279128
- slc16a1b: (Larval:Day 5, RT-PCR) PMID:35574309
- slc16a6a: (Pharyngula:Prim-5, RNA in situ) PMID:22302940; (Larval:Protruding-mouth, RNA in situ) PMID:22302940; 1 more
- slc17a6b: (Larval:Day 5, RT-PCR) PMID:40208862
- slc22a4: (Pharyngula:Prim-5, RNA in situ) PMID:19656490
- slc22a5: (Pharyngula:Prim-5, RNA in situ) PMID:19656490
- slc25a17: (Pharyngula:Prim-5, RNA in situ) PMID:31187491; (Hatching:Long-pec, RNA in situ) PMID:31187491
- slc25a17l: (Pharyngula:Prim-5, RNA in situ) PMID:31187491; (Hatching:Long-pec, RNA in situ) PMID:31187491
- slc25a25a: (Hatching:Pec-fin, RNA in situ) PMID:19320994; (Pharyngula:Prim-5, RNA in situ) PMID:19320994; 5 more
- slc26a3.1: (Adult, RT-PCR) PMID:19641131
- slc26a4: (Adult, RT-PCR) PMID:19641131
- slc26a6.1: (Adult, RT-PCR) PMID:19641131
- slc2a10: (Pharyngula:Prim-5, RNA in situ) PMID:21553381
- slc2a1a: (Segmentation:14-19 somites, RNA in situ) PMID:16543226
- slc2a2: (Hatching:Long-pec, RNA in situ) PMID:25294126
- slc34a2aas: (Hatching:Long-pec, RNA in situ) PMID:28542524; (Larval:Protruding-mouth, RNA in situ) PMID:28542524; 1 more
- slc39a5: (Larval:Protruding-mouth, RNA in situ) PMID:33081634
- slc4a2b: (Larval:Protruding-mouth, RNA in situ) PMID:33044947
- slc7a3a: (Larval:Protruding-mouth, RNA in situ) PMID:25130427
- slitrk3b: (Hatching:Long-pec, RNA in situ) PMID:24123428
- smad1: (Hatching:Long-pec, RNA in situ) PMID:31091229
- smad4a: (Pharyngula:Prim-5, RNA in situ) PMID:27477184; (Segmentation:14-19 somites, RNA in situ) PMID:27477184
- smarca4a: (Larval:Day 5, RNA in situ) PMID:37102214; (Hatching:Long-pec, RNA in situ) PMID:21304516
- smarcc1a: (Segmentation:10-13 somites, RNA in situ) PMID:28753627
- smc3 (structural maintenance of chromosomes 3): (Pharyngula:Prim-5, RNA in situ) PMID:17081288
- smc6: (Pharyngula:Prim-25, RT-PCR) PMID:33476374; (Hatching:Long-pec, RT-PCR) PMID:33476374
- smchd1: (Pharyngula:Prim-5, RNA in situ) PMID:35739109; (Segmentation:14-19 somites, RNA in situ) PMID:35739109
- smim20: (Larval:Days 7-13, RT-PCR) PMID:33385537; (Juvenile:Days 30-44, RT-PCR) PMID:33385537
- smo: (Gastrula:Bud, RNA in situ) PMID:11493557; (Segmentation:10-13 somites, RNA in situ) PMID:11493557; 2 more
- smtla: (Larval:Days 14-20, RT-PCR) PMID:34440752
- smtlb: (Larval:Days 14-20, RT-PCR) PMID:34440752
- snai1a: (Pharyngula:Prim-5, RNA in situ) PMID:8306877; (Larval:Protruding-mouth, RNA in situ) PMID:26650936
- snai1b (snail family zinc finger 1b): (Larval:Protruding-mouth, RNA in situ) PMID:26650936; (Gastrula:Bud, RNA in situ) PMID:12874125
- snap25a: (Pharyngula:Prim-5, RNA in situ) PMID:31301200
- snap25b: (Pharyngula:Prim-5, RNA in situ) PMID:31301200
- snapc4: (Hatching:Long-pec, RNA in situ) PMID:32703943; (Larval:Protruding-mouth, RNA in situ) PMID:32703943; 1 more
- snrnp200 (small nuclear ribonucleoprotein 200 (U5)): (Hatching:Long-pec, RNA-seq) PMID:32703943; (Hatching:Long-pec, RNA in situ) PMID:32703943; 1 more
- snrpe: (Hatching:Long-pec, RNA in situ) PMID:32703943; (Larval:Protruding-mouth, RNA in situ) PMID:32703943; 1 more
- snx27a: (Pharyngula:Prim-5, RNA in situ) PMID:34462354; (Hatching:Long-pec, RNA in situ) PMID:34462354
- sox10: (Hatching:Long-pec, RNA in situ) PMID:21909283; (Segmentation:10-13 somites, RNA in situ) PMID:27488927; 4 more
- sox18: (Segmentation:14-19 somites, RNA in situ) PMID:18377889
- sox3: (Pharyngula:Prim-5, immunohistochemistry) PMID:18572157
- sox5: (Pharyngula:Prim-5, RNA in situ) PMID:25617839
- sox7: (Larval:Protruding-mouth, RNA in situ) PMID:25834021; (Segmentation:14-19 somites, RNA in situ) PMID:18377889
- sox9a: (Hatching:Long-pec, RNA in situ) PMID:23144999; (Hatching:Long-pec, RNA in situ) PMID:28350988
- sox9b: (Hatching:Pec-fin, RNA in situ) PMID:22719264; (Pharyngula:Prim-5, RT-PCR) PMID:38456586; 13 more
- sp7: (Larval:Protruding-mouth, RNA in situ) PMID:25609749; (Larval:Day 4, RNA in situ) PMID:27233600; 1 more
- sparc: (Larval:Day 5, RT-PCR) PMID:27069811; (Larval:Protruding-mouth, RT-PCR) PMID:27069811; 3 more
- spata2: (Hatching:Long-pec, RNA in situ) PMID:17486545
- spega: (Larval:Days 7-13, RT-PCR) PMID:35293586; (Hatching:Long-pec, RT-PCR) PMID:35293586
- spegb: (Larval:Days 7-13, RT-PCR) PMID:35293586; (Hatching:Long-pec, RT-PCR) PMID:35293586
- spi1b: (Larval:Day 6, RNA in situ) PMID:24135483; (Pharyngula:Prim-5, RNA in situ) PMID:16914492
- spout1: (Larval:Protruding-mouth, RT-PCR) PMID:39962046
- spp1: (Larval:Day 6, RT-PCR) PMID:27069811; (Larval:Day 5, RT-PCR) PMID:27069811; 3 more
- spsb4a: (Larval:Protruding-mouth, RNA in situ) PMID:19184407
- srrm3: (Pharyngula:Prim-5, RT-PCR) PMID:35858306
- srrm4: (Pharyngula:Prim-5, RT-PCR) PMID:35858306
- ssr1: (Larval:Day 6, RT-PCR) PMID:27069811; (Larval:Days 7-13, RT-PCR) PMID:27069811; 3 more
- st6gal2a: (Segmentation:14-19 somites, RNA in situ) PMID:20855889
- st8sia3: (Segmentation:10-13 somites, RNA in situ) PMID:18265011; (Segmentation:5-9 somites, RNA in situ) PMID:18265011
- stab2: (Segmentation:20-25 somites, RNA in situ) PMID:19504456
- stag1a: (Pharyngula:Prim-5, RNA in situ) PMID:33365313
- stag1b: (Pharyngula:Prim-5, RNA in situ) PMID:33365313
- stag2a: (Pharyngula:Prim-5, RNA in situ) PMID:33365313
- stag2b: (Pharyngula:Prim-5, RNA in situ) PMID:33365313
- stat3 (signal transducer and activator of transcription 3 (acute-phase response factor)): (Pharyngula:Prim-15, RNA in situ) PMID:28222105; (Larval:Day 5, RNA in situ) PMID:28222105
- stim1a: (Larval:Day 5, RT-PCR) PMID:30889933
- stim1b: (Larval:Day 5, RT-PCR) PMID:30889933
- stim2a: (Larval:Day 5, RT-PCR) PMID:30889933
- stim2b: (Larval:Day 5, RT-PCR) PMID:30889933
- stk11: (Pharyngula:Prim-5, RNA in situ) PMID:20925120; (Larval:Protruding-mouth, RNA in situ) PMID:20925120; 4 more
- stk25b: (Pharyngula:Prim-5, RNA in situ) PMID:22182521
- stmn2a: (Larval:Protruding-mouth, RT-PCR) PMID:31881740
- stmn2b: (Larval:Protruding-mouth, RT-PCR) PMID:31881740
- stra6 (signaling receptor and transporter of retinol STRA6): (Pharyngula:Prim-5, RNA in situ) PMID:18316031; (Segmentation:10-13 somites, RNA in situ) PMID:18316031
- suv39h1a: (Hatching:Long-pec, RNA in situ) PMID:16980612; (Pharyngula:Prim-5, RNA in situ) PMID:16980612; 2 more
- taf1: (Larval:Day 4, RNA in situ) PMID:37746814
- taf5: (Pharyngula:Prim-5, RNA in situ) PMID:37746814; (Larval:Day 4, RNA in situ) PMID:37746814; 2 more
- tafazzin: (Pharyngula:Prim-15, RNA in situ) PMID:16794186; (Pharyngula:Prim-5, RNA in situ) PMID:16794186; 1 more
- tal1: (Segmentation:20-25 somites, RNA in situ) PMID:18156164
- tardbpb (TAR DNA binding protein b): (Larval:Protruding-mouth, RT-PCR) PMID:36009362; (Larval:Day 4, RT-PCR) PMID:36009362; 1 more
- tars1: (Pharyngula:Prim-5, RNA in situ) PMID:26821951
- tars2: (Larval:Day 5, RNA in situ) PMID:37454282; (Larval:Protruding-mouth, RNA in situ) PMID:37454282
- tbc1d10aa (TBC1 domain family, member 10Aa): (Pharyngula:Prim-5, RNA in situ) PMID:34843939
- tbc1d10ab: (Pharyngula:Prim-5, RNA in situ) PMID:34843939
- tbc1d23: (Hatching:Long-pec, RNA in situ) PMID:28823706
- tbx18 (T-box transcription factor 18): (Hatching:Long-pec, RNA in situ) PMID:26770887; (Pharyngula:Prim-25, RNA in situ) PMID:38683849; 1 more
- tbx2b: (Hatching:Long-pec, RNA in situ) PMID:19890913
- tbx5a: (Hatching:Long-pec, RNA in situ) PMID:22619390
- tcf7: (Pharyngula:Prim-25, RNA in situ) PMID:15765502
- tcnbb: (Larval:Day 5, RNA in situ) PMID:30237171; (Larval:Protruding-mouth, RNA in situ) PMID:30237171
- tdgf1: (Segmentation:5-9 somites, RNA in situ) PMID:12702646
- tdp1 (tyrosyl-DNA phosphodiesterase 1): (Pharyngula:Prim-5, RNA in situ) PMID:33514542
- tead3a: (Segmentation:1-4 somites, RNA in situ) PMID:17916448
- tekt2: (Hatching:Pec-fin, RT-PCR) PMID:36396940; (Hatching:Long-pec, RT-PCR) PMID:36396940; 1 more
- tent2: (Adult, RT-PCR) PMID:20859253
- tet1: (Adult, expression assay) PMID:22419071; (Larval:Protruding-mouth, RNA in situ) PMID:28926578; 3 more
- tet2: (Segmentation:26+ somites, RNA in situ) PMID:24396069; (Adult, expression assay) PMID:22419071; 1 more
- tet3: (Segmentation:26+ somites, RNA in situ) PMID:24396069; (Adult, expression assay) PMID:22419071; 1 more
- tfap2a: (Segmentation:5-9 somites, RNA in situ) PMID:19529983
- tfe3b: (Hatching:Long-pec, RNA in situ) PMID:21932325
- tgfb1a: (Segmentation:14-19 somites, RNA in situ) PMID:27499523; (Segmentation:10-13 somites, RNA in situ) PMID:27499523
- tgfb1b: (Segmentation:14-19 somites, RNA in situ) PMID:27499523
- tgfb3: (Segmentation:14-19 somites, RNA in situ) PMID:27499523
- tgfbr2b (transforming growth factor beta receptor 2b): (Segmentation:14-19 somites, RNA in situ) PMID:27499523
- th: (Larval:Days 7-13, western) PMID:34876467; (Segmentation:26+ somites, RNA in situ) PMID:28394883; 3 more
- th2: (Larval:Day 5, western) PMID:27539857
- thap1: (Larval:Day 5, expression assay) PMID:26004199
- thrb: (Larval:Days 21-29, RT-PCR) PMID:28658938; (Larval:Days 7-13, RT-PCR) PMID:28658938; 2 more
- tie1: (Pharyngula:Prim-15, RNA in situ) PMID:29724820; (Pharyngula:Prim-5, RNA in situ) PMID:29724820
- timp2a: (Larval:Day 6, RT-PCR) PMID:27069811; (Larval:Day 5, RT-PCR) PMID:27069811; 3 more
- tjp1a: (Pharyngula:Prim-15, RT-PCR) PMID:32576859
- tjp1b: (Segmentation:5-9 somites, RNA in situ) PMID:17632043
- tjp2a: (Segmentation:5-9 somites, RNA in situ) PMID:17632043
- tjp2b: (Segmentation:5-9 somites, RNA in situ) PMID:17632043
- tjp3: (Segmentation:10-13 somites, RNA in situ) PMID:17632043
- tlcd3ba: (Larval:Days 7-13, RT-PCR) PMID:28934389
- tln1: (Pharyngula:Prim-15, RT-PCR) PMID:32576859
- tln2a: (Segmentation:10-13 somites, RNA in situ) PMID:26310270
- tln2b: (Segmentation:10-13 somites, RNA in situ) PMID:26310270
- tlr3: (Larval:Protruding-mouth, RT-PCR) PMID:27458029
- tm4sf5: (Pharyngula:Prim-5, RNA in situ) PMID:24897542; (Larval:Protruding-mouth, RNA in situ) PMID:24897542; 1 more
- tmem161b: (Pharyngula:Prim-5, RNA in situ) PMID:17387144
- tmem165: (Pharyngula:Prim-5, RNA in situ) PMID:25609749; (Larval:Day 4, RNA in situ) PMID:25609749; 1 more
- tmem230a (transmembrane protein 230a): (Hatching:Long-pec, RNA in situ) PMID:28542953
- tmem43: (Pharyngula:Prim-5, RNA in situ) PMID:36076925
- tnfa: (Larval:Days 21-29, RT-PCR) PMID:31998714
- tnfaip1 (tumor necrosis factor, alpha-induced protein 1 (endothelial)): (Pharyngula:Prim-5, RNA in situ) PMID:37239365; (Hatching:Long-pec, RNA in situ) PMID:37239365; 1 more
- tnfrsf11b: (Larval:Protruding-mouth, RT-PCR) PMID:27069811; (Larval:Day 4, RT-PCR) PMID:27069811; 3 more
- tnfsf11: (Larval:Day 6, RT-PCR) PMID:27069811; (Larval:Day 4, RT-PCR) PMID:27069811; 3 more
- tnfsf18: (Pharyngula:Prim-5, RNA in situ) PMID:19598108
- tnn: (Segmentation:20-25 somites, RNA in situ) PMID:23922799
- tnr: (Larval:Protruding-mouth, western) PMID:12867507
- top2a: (Pharyngula:Prim-25, RNA in situ) PMID:19380487; (Pharyngula:Prim-5, RNA in situ) PMID:19380487
- topbp1: (Larval:Protruding-mouth, RNA in situ) PMID:26131719
- tp53: (Larval:Day 6, RT-PCR) PMID:40379758; (Hatching:Long-pec, RNA-seq) PMID:32703943; 7 more
- tp63: (Pharyngula:Prim-5, RT-PCR) PMID:37083955; (Hatching:Long-pec, RT-PCR) PMID:37083955
- tpm4a: (Segmentation:10-13 somites, RNA in situ) PMID:18583338
- tram1: (Larval:Protruding-mouth, RT-PCR) PMID:27069811; (Larval:Days 7-13, RT-PCR) PMID:27069811; 3 more
- trh: (Juvenile:Days 45-89, RT-PCR) PMID:33248229
- trim9: (Larval:Protruding-mouth, RT-PCR) PMID:27458029
- trip4: (Pharyngula:Prim-5, RNA in situ) PMID:26924529; (Hatching:Long-pec, RNA in situ) PMID:26924529
- trpa1b: (Pharyngula:Prim-5, RNA in situ) PMID:39587668
- trpc1: (Larval:Protruding-mouth, RNA in situ) PMID:18378501; (Larval:Protruding-mouth, RNA in situ) PMID:19320994; 7 more
- trpc5a: (Hatching:Long-pec, RNA in situ) PMID:19320994; (Larval:Protruding-mouth, RNA in situ) PMID:19320994; 5 more
- trpc6a: (Hatching:Long-pec, RNA in situ) PMID:18378501; (Larval:Protruding-mouth, RNA in situ) PMID:18378501
- trpm7: (Hatching:Long-pec, RNA in situ) PMID:21832193
- trpv4: (Pharyngula:Prim-5, RNA in situ) PMID:17161658; (Segmentation:14-19 somites, RNA in situ) PMID:17161658; 3 more
- trrap: (Pharyngula:Prim-5, RNA in situ) PMID:34934055
- tshba: (Larval:Days 14-20, RT-PCR) PMID:28658938; (Larval:Protruding-mouth, RT-PCR) PMID:28658938; 2 more
- tshz2: (Hatching:Long-pec, RNA in situ) PMID:21714061
- ttll4: (Larval:Day 6, RNA-seq) PMID:40379758
- tubgcp3: (Hatching:Long-pec, RNA in situ) PMID:31178691; (Larval:Protruding-mouth, RNA in situ) PMID:31178691; 1 more
- tulp1a: (Larval:Day 4, RT-PCR) PMID:36396940
- tulp1b: (Larval:Day 4, RT-PCR) PMID:36396940
- tut1: (Adult, RT-PCR) PMID:20859253
- tut4: (Adult, RT-PCR) PMID:20859253
- tut7: (Adult, RT-PCR) PMID:20859253
- tyms: (Larval:Protruding-mouth, RT-PCR) PMID:27458029
- tyr: (Segmentation:14-19 somites, RT-PCR) PMID:34162866
- tyrp1b: (Segmentation:14-19 somites, RT-PCR) PMID:34162866
- uba2: (Larval:Days 7-13, RNA in situ) PMID:34040189; (Larval:Protruding-mouth, RNA in situ) PMID:34040189; 2 more
- ube2ib: (Pharyngula:Prim-25, RNA in situ) PMID:17035631
- ubiad1: (Larval:Protruding-mouth, RNA in situ) PMID:23533172; (Pharyngula:Prim-5, RNA in situ) PMID:23533172; 2 more
- ucmab: (Larval:Protruding-mouth, RT-PCR) PMID:39171526
- ucn1: (Pharyngula:Prim-15, RT-PCR) PMID:19366623; (Hatching:Pec-fin, RT-PCR) PMID:19366623; 8 more
- unc119a2: (Segmentation:5-9 somites, RNA in situ) PMID:31055152; (Pharyngula:Prim-5, RNA in situ) PMID:27079236; 2 more
- unc119b: (Pharyngula:Prim-5, RNA in situ) PMID:27079236; (Hatching:Long-pec, RNA in situ) PMID:27079236; 2 more
- unc5b: (Segmentation:10-13 somites, RNA in situ) PMID:17708418; (Gastrula:Bud, RNA in situ) PMID:23806443
- unc5cb: (Gastrula:Bud, RNA in situ) PMID:23806443
- uox (urate oxidase): (Larval:Day 4, RNA in situ) PMID:36553446; (Hatching:Long-pec, RNA in situ) PMID:36553446
- urb1: (Larval:Day 4, RNA in situ) PMID:29246861; (Hatching:Long-pec, RNA in situ) PMID:29246861; 1 more
- urp1: (Adult, RT-PCR) PMID:36862758
- urp2: (Adult, RT-PCR) PMID:36862758
- usta (uronyl 2-sulfotransferase a): (Pharyngula:Prim-5, RNA in situ) PMID:25793894
- uxs1: (Hatching:Long-pec, RNA in situ) PMID:20226781; (Pharyngula:Prim-5, RNA in situ) PMID:20226781
- uxt: (Hatching:Long-pec, immunohistochemistry) PMID:25617435; (Larval:Protruding-mouth, immunohistochemistry) PMID:25617435; 4 more
- vamp2 (vesicle-associated membrane protein 2): (Pharyngula:High-pec, RNA in situ) PMID:19320994; (Larval:Protruding-mouth, RNA in situ) PMID:19320994; 5 more
- vax1: (Pharyngula:Prim-15, RT-PCR) PMID:21555593
- vax2: (Pharyngula:Prim-15, RT-PCR) PMID:21555593
- vcana: (Hatching:Long-pec, RNA in situ) PMID:19890913
- vegfaa: (Segmentation:14-19 somites, RNA in situ) PMID:15882579; (Pharyngula:Prim-25, RNA in situ) PMID:16968815; 8 more
- vegfab: (Pharyngula:Prim-15, RT-PCR) PMID:32576859
- vegfba: (Larval:Day 5, RT-PCR) PMID:26483474; (Pharyngula:Prim-15, RNA in situ) PMID:23454196
- vegfc: (Larval:Protruding-mouth, RNA in situ) PMID:24903752; (Pharyngula:Prim-15, RNA in situ) PMID:23454196; 4 more
- vegfd: (Larval:Protruding-mouth, RNA in situ) PMID:24903752; (Pharyngula:Prim-25, RNA in situ) PMID:24903752; 1 more
- vhl: (Pharyngula:Prim-5, RNA in situ) PMID:27777301
- vkorc1: (Larval:Day 5, RNA in situ) PMID:25758222
- vps39: (Hatching:Long-pec, RNA in situ) PMID:18077594
- vps50: (Larval:Protruding-mouth, RNA in situ) PMID:30828385; (Hatching:Long-pec, RNA in situ) PMID:30828385
- vps51: (Adult, RT-PCR) PMID:16581006
- vsx2: (Segmentation:14-19 somites, RT-PCR) PMID:34162866
- vwa1: (Pharyngula:Prim-5, RNA in situ) PMID:33015062; (Segmentation:20-25 somites, RNA in situ) PMID:33015062
- vwa7: (Larval:Protruding-mouth, RNA in situ) PMID:32703943; (Hatching:Long-pec, RNA-seq) PMID:32703943; 1 more
- vwf: (Hatching:Long-pec, RNA in situ) PMID:23049555
- wdr35: (Hatching:Long-pec, RT-PCR) PMID:33476374; (Pharyngula:Prim-25, RT-PCR) PMID:33476374
- wfs1a: (Larval:Day 4, RNA in situ) PMID:35325133; (Larval:Protruding-mouth, RNA in situ) PMID:35325133
- wls (Wnt ligand secretion mediator): (Segmentation:10-13 somites, RNA in situ) PMID:20652957
- wnk1a: (Segmentation:14-19 somites, RNA in situ) PMID:25171174; (Pharyngula:Prim-5, RNA in situ) PMID:25171174; 2 more
- wnk1b: (Hatching:Long-pec, RNA in situ) PMID:25171174; (Pharyngula:Prim-15, RNA in situ) PMID:25171174; 2 more
- wnt16: (Hatching:Long-pec, RNA in situ) PMID:34206401
- wnt7aa: (Pharyngula:Prim-15, RNA in situ) PMID:22619390
- wnt8a: (Hatching:Long-pec, RNA in situ) PMID:24465531; (Larval:Day 4, RNA in situ) PMID:24465531
- wtap: (Pharyngula:Prim-25, RNA in situ) PMID:24407421
- wwtr1: (Hatching:Long-pec, RNA in situ) PMID:42207799; (Pharyngula:Prim-5, RNA in situ) PMID:42207799
- xbp1: (Larval:Day 6, RT-PCR) PMID:27069811; (Larval:Days 7-13, RT-PCR) PMID:27069811; 4 more
- xrcc1: (Larval:Day 6, RNA-seq) PMID:40379758
- xrcc6: (Segmentation:10-13 somites, RNA in situ) PMID:17630212
- yaf2: (Segmentation:10-13 somites, RNA in situ) PMID:16891308
- yap1: (Larval:Protruding-mouth, RNA in situ) PMID:29859190; (Pharyngula:Prim-5, RNA in situ) PMID:42207799
- yrk: (Segmentation:14-19 somites, RNA in situ) PMID:19504456
- ywhaba: (Hatching:Long-pec, RNA in situ) PMID:17127101; (Pharyngula:Prim-5, RNA in situ) PMID:17127101; 1 more
- ywhabb: (Hatching:Long-pec, RNA in situ) PMID:17127101; (Pharyngula:Prim-5, RNA in situ) PMID:17127101; 1 more
- ywhabl: (Hatching:Long-pec, RNA in situ) PMID:17127101; (Pharyngula:Prim-5, RNA in situ) PMID:17127101; 1 more
- ywhae1: (Segmentation:14-19 somites, RNA in situ) PMID:17127101; (Hatching:Long-pec, RNA in situ) PMID:17127101; 1 more
- ywhae2: (Segmentation:14-19 somites, RNA in situ) PMID:17127101; (Pharyngula:Prim-5, RNA in situ) PMID:17127101; 1 more
- ywhag1: (Hatching:Long-pec, RNA in situ) PMID:17127101; (Segmentation:14-19 somites, RNA in situ) PMID:17127101; 1 more
- ywhah: (Segmentation:14-19 somites, RNA in situ) PMID:17127101; (Pharyngula:Prim-5, RNA in situ) PMID:17127101; 1 more
- ywhaqa: (Pharyngula:Prim-5, RNA in situ) PMID:17127101; (Segmentation:14-19 somites, RNA in situ) PMID:17127101; 1 more
- ywhaqb: (Hatching:Long-pec, RNA in situ) PMID:17127101; (Segmentation:14-19 somites, RNA in situ) PMID:17127101; 1 more
- ywhaz (tyrosine 3-monooxygenase/tryptophan 5-monooxygenase activation protein, zeta polypeptide): (Pharyngula:Prim-5, RNA in situ) PMID:17127101; (Hatching:Long-pec, RNA in situ) PMID:17127101; 1 more
- zbtb11: (Hatching:Long-pec, RNA in situ) PMID:28382966; (Larval:Protruding-mouth, RNA in situ) PMID:28382966
- zbtb4: (Pharyngula:Prim-5, RNA in situ) PMID:20978132
- zc3h6: (Larval:Day 4, RT-PCR) PMID:29871925
- zdhhc13: (Segmentation:14-19 somites, RNA in situ) PMID:24702307; (Pharyngula:Prim-25, RNA in situ) PMID:24702307; 1 more
- zdhhc15b: (Segmentation:14-19 somites, RNA in situ) PMID:26095893
- zeb2a: (Segmentation:1-4 somites, RNA in situ) PMID:18351671
- zeb2b: (Segmentation:1-4 somites, RNA in situ) PMID:18351671
- zfp36l2: (Pharyngula:Prim-5, RNA in situ) PMID:38321215
- zgc:100846: (Larval:Day 5, RT-PCR) PMID:36009362; (Larval:Day 4, RT-PCR) PMID:36009362; 1 more
- zgc:112052: (Segmentation:20-25 somites, RNA in situ) PMID:33425903
- zgc:113210: (Larval:Protruding-mouth, RNA in situ) PMID:19693699; (Hatching:Long-pec, RNA in situ) PMID:19693699; 1 more
- zmat2 (zinc finger, matrin-type 2): (Hatching:Long-pec, RNA in situ) PMID:32247068
- zmynd11: (Pharyngula:Prim-25, RNA in situ) PMID:30324105; (Pharyngula:Prim-5, RNA in situ) PMID:30324105; 3 more
- znf365: (Pharyngula:Prim-5, RNA in situ) PMID:29042450; (Larval:Protruding-mouth, RNA in situ) PMID:29042450; 1 more
- znf503: (Pharyngula:Prim-15, RT-PCR) PMID:21555593
- znf644a (zinc finger protein 644a): (Hatching:Long-pec, RNA in situ) PMID:27546533
- znf644b (zinc finger protein 644b): (Hatching:Long-pec, RNA in situ) PMID:27546533
- znf703: (Pharyngula:Prim-15, RT-PCR) PMID:21555593
- znhit3: (Larval:Day 5, RNA in situ) PMID:28335020
- zpld1a: (Larval:Protruding-mouth, RT-PCR) PMID:36009362; (Larval:Day 4, RT-PCR) PMID:36009362; 1 more
- zpld1b: (Larval:Day 4, RT-PCR) PMID:36009362; (Larval:Protruding-mouth, RT-PCR) PMID:36009362; 1 more
- zranb2: (Hatching:Long-pec, RNA in situ) PMID:26740623; (Pharyngula:Prim-5, RNA in situ) PMID:26740623
